# Adult Pre-B Acute Lymphoblastic Leukemia

Organism: Homo sapiens
Source: DisGeNET, all sources
Class: Neoplastic Process

Score below 0.1, mostly text-mined (44):
- MME (membrane metalloendopeptidase)
- CD19 (CD19 molecule)
- TCF3 (transcription factor 3)
- RUNX1 (RUNX family transcription factor 1)
- CD6 (CD6 molecule)
- CDKN2A (cyclin dependent kinase inhibitor 2A)
- ETV6 (ETS variant transcription factor 6)
- NR3C1 (nuclear receptor subfamily 3 group C member 1)
- PBX1 (PBX homeobox 1)
- ABL1 (ABL proto-oncogene 1, non-receptor tyrosine kinase)
- AKT1 (AKT serine/threonine kinase 1)
- ANPEP (alanyl aminopeptidase, membrane)
- BCL2 (BCL2 apoptosis regulator)
- BTK (Bruton tyrosine kinase)
- CD22 (CD22 molecule)
- CD33 (CD33 molecule)
- CDKN2B (cyclin dependent kinase inhibitor 2B)
- ENG (endoglin)
- EPS15 (epidermal growth factor receptor pathway substrate 15)
- ETV5 (ETS variant transcription factor 5)
- EVPL (envoplakin)
- FLT3 (fms related receptor tyrosine kinase 3)
- IL1A (interleukin 1 alpha)
- IL1B (interleukin 1 beta)
- IL7 (interleukin 7)
- IL15 (interleukin 15)
- KMT2A (lysine methyltransferase 2A)
- AFF1 (ALF transcription elongation factor 1)
- NUCLEOLIN (nucleolin multifunctional protein)
- PAX5 (paired box 5)
- PIK3CD (phosphatidylinositol-4,5-bisphosphate 3-kinase catalytic subunit delta)
- PTEN (phosphatase and tensin homolog)
- TP53 (tumor protein p53)
- ZAP70 (zeta chain of T cell receptor associated protein kinase 70)
- PAX8 (paired box 8)
- TAF15 (TATA-box binding protein associated factor 15)
- CDR3 (Cerebellar degeneration-related autoantigen-3)
- PDLIM5 (PDZ and LIM domain 5)
- FBLIM1 (filamin binding LIM protein 1)
- FMN2 (formin 2)
- GOPC (golgi associated PDZ and coiled-coil motif containing)
- DCLRE1C (DNA cross-link repair 1C)
- ZNF384 (zinc finger protein 384)
- LINC02605 (long independently transcribed non-coding RNA 2605)

UMLS: C3896961
